Organism: Homo sapiens
Source: Gene Ontology annotations
Aspect: molecular function
Evidence codes: IBA biological aspect of ancestor; IDA direct assay; IEA electronic annotation; NAS non-traceable author statement; TAS traceable author statement

Genes annotated directly (2):
- IL10RA: enables, IDA (part of interleukin-10-mediated signaling pathway; occurs in plasma membrane; directly positively regulates coreceptor activity) PMID:16982608; IDA (part of interleukin-10-mediated signaling pathway) PMID:24367025; TAS PMID:8120391; IBA; 1 more
- IL10RB: contributes to, TAS PMID:10954742 | enables, IBA

Complexes and other annotated entities (1):
- Interleukin-10 receptor-ligand complex: enables, NAS PMID:33737461

GO term: interleukin-10 receptor activity
Combining with interleukin-10 and transmitting the signal from one side of the membrane to the other to initiate a change in cell activity.
Identifier: GO:0004920
Synonyms: IL-10 receptor activity; IL-10R
Parent terms: is a cytokine receptor activity
